Organism: Homo sapiens
Source: Harmonizome dataset PFOCR Pathway Figure Associations 2024
Set type: pathway
Association: protein-pathway associations extracted from figures in published literature
Measurement: association by literature curation

Genes (8):
CD4, CDC42, FYN, GRB2, ITK, LAT, LCK, VASP

Gene set: PMC1782438__F2
Role of adaptors in T-cell signalling (Pathway Figure Optical Character Recognition, )
Study: PMC1782438
Link: https://pfocr.wikipathways.org/figures/PMC1782438__F2.html
